Gene set: abnormal follicular dendritic cell morphology
Species: Mus musculus (genes given as human orthologs)
Database: Harmonizome dataset MPO Gene-Phenotype Associations
Description: any structural anomaly of a cell with extensive dendritic processes found in the B cell areas (primary follicles and germinal centers) of lymphoid tissue; follicular dendritic cells have Fc receptors and C3b receptors, and hold antigen in the form of immune complexes on their surfaces for long periods and can present antigen to B cells during an immune response (Mammalian Phenotype Ontology, MP_0008196)
Link: http://www.informatics.jax.org/searches/Phat.cgi?id=MP:0008196
Set type: phenotype
Association: gene-phenotype associations from phenotyping studies of knockout mice
Measurement: association by various assays depending on phenotype

Genes (11):
- BCL3 (BCL3 transcription coactivator)
- CXCL13 (C-X-C motif chemokine ligand 13)
- CXCR5 (C-X-C motif chemokine receptor 5)
- DOCK8 (dedicator of cytokinesis 8)
- IGHM (immunoglobulin heavy constant mu)
- LTB (lymphotoxin beta)
- LTBR (lymphotoxin beta receptor)
- MAP3K14 (mitogen-activated protein kinase kinase kinase 14)
- PCSK1 (proprotein convertase subtilisin/kexin type 1)
- TNF (tumor necrosis factor)
- TNFRSF1A (TNF receptor superfamily member 1A)
